Curated Gene Ontology annotations of one organism (part 3 of 5)
Evidence codes: IDA direct assay; IPI physical interaction; ISS sequence or structural similarity

adrenal gland development (biological process, GO:0030325)
- NR0B1: involved in, ISS

amyloid fibril formation (biological process, GO:1990000)
- RIPK1: involved in, ISS (happens during necroptotic process)

amyloid-beta metabolic process (biological process, GO:0050435)
- MME: involved in, ISS

androgen receptor signaling pathway (biological process, GO:0030521)
- A0A5F4VQM0: involved in, ISS

angiogenesis (biological process, GO:0001525)
- TBX1: involved in, ISS
- F7FA91: involved in, ISS
- VEGFA: involved in, ISS

anterior/posterior pattern specification (biological process, GO:0009952)
- TBX1: involved in, ISS

antibiotic metabolic process (biological process, GO:0016999)
- DPEP1: involved in, ISS

antigen receptor-mediated signaling pathway (biological process, GO:0050851)
- CD19: involved in, ISS

aorta morphogenesis (biological process, GO:0035909)
- TBX1: involved in, ISS
- F6R2V1: involved in, ISS

apoptotic cell clearance (biological process, GO:0043277)
- F7IGC0: involved in, ISS

apoptotic process (biological process, GO:0006915)
- RIPK1: involved in, ISS
- FADD: involved in, ISS
- PLSCR1: involved in, ISS
- CASP8: involved in, ISS

arachidonate metabolic process (biological process, GO:0019369)
- GPX1: involved in, ISS
- GPX4: involved in, ISS

artery morphogenesis (biological process, GO:0048844)
- TBX1: involved in, ISS

astrocyte cell migration (biological process, GO:0043615)
- CCL3L3: involved in, ISS

auditory receptor cell stereocilium organization (biological process, GO:0060088)
- SOD1: involved in, ISS

axon guidance (biological process, GO:0007411)
- PTPRO: involved in, ISS

base-excision repair (biological process, GO:0006284)
- HMGA2: involved in, ISS

basement membrane assembly (biological process, GO:0070831)
- F7FA91: involved in, ISS

basement membrane disassembly (biological process, GO:0034769)
- HPN: involved in, ISS

bicarbonate transport (biological process, GO:0015701)
- CFTR: involved in, ISS

blood vessel development (biological process, GO:0001568)
- TBX1: involved in, ISS

blood vessel diameter maintenance (biological process, GO:0097746)
- GCLM: involved in, ISS

blood vessel morphogenesis (biological process, GO:0048514)
- TBX1: involved in, ISS

bone development (biological process, GO:0060348)
- SULF1: involved in, ISS

bone mineralization (biological process, GO:0030282)
- CLEC3B: involved in, ISS

bradykinin catabolic process (biological process, GO:0010815)
- CTSH: involved in, ISS

branching involved in prostate gland morphogenesis (biological process, GO:0060442)
- A0A5F4VQM0: involved in, ISS

branching morphogenesis of an epithelial tube (biological process, GO:0048754)
- A0A5F4VQM0: involved in, ISS

calcineurin-mediated signaling (biological process, GO:0097720)
- PPP3CB: involved in, ISS

calcium ion transport (biological process, GO:0006816)
- CCL3L3: involved in, ISS

calcium-mediated signaling (biological process, GO:0019722)
- CCL3L3: involved in, ISS

cardiac epithelial to mesenchymal transition (biological process, GO:0060317)
- TGFB2: involved in, ISS
- BMP2: involved in, ISS
- TGFBR1: involved in, ISS

cardiac muscle cell proliferation (biological process, GO:0060038)
- TGFB2: involved in, ISS

cardioblast differentiation (biological process, GO:0010002)
- TGFB2: involved in, ISS

cardiocyte differentiation (biological process, GO:0035051)
- BMP2: involved in, ISS

cartilage condensation (biological process, GO:0001502)
- SOX9: involved in, ISS
- SULF1: involved in, ISS

cartilage development (biological process, GO:0051216)
- SOX9: involved in, ISS
- SULF1: involved in, ISS
- HYAL2: involved in, ISS

caveola assembly (biological process, GO:0070836)
- CAV2: involved in, ISS PMID:12633858

caveolin-mediated endocytosis (biological process, GO:0072584)
- MLC1: involved in, ISS

cell activation (biological process, GO:0001775)
- CCL3L3: involved in, ISS

cell adhesion (biological process, GO:0007155)
- SULF1: involved in, ISS
- IBSP: involved in, ISS

cell chemotaxis (biological process, GO:0060326)
- KIT: involved in, ISS

cell differentiation (biological process, GO:0030154)
- SCX: involved in, ISS

cell fate specification (biological process, GO:0001708)
- SOX9: involved in, ISS
- TBX1: involved in, ISS

cell migration (biological process, GO:0016477)
- TGFB2: involved in, ISS
- ENPEP: involved in, ISS
- RHBDF1: involved in, ISS

cell migration involved in sprouting angiogenesis (biological process, GO:0002042)
- VEGFA: involved in, ISS

cell morphogenesis (biological process, GO:0000902)
- TGFB2: involved in, ISS
- PTPRO: involved in, ISS

cell population proliferation (biological process, GO:0008283)
- ENPEP: involved in, ISS
- TBX1: involved in, ISS
- RHBDF1: involved in, ISS

cell surface receptor protein tyrosine kinase signaling pathway (biological process, GO:0007169)
- AHI1: involved in, ISS

cell surface receptor signaling pathway via JAK-STAT (biological process, GO:0007259)
- STAT1: involved in, ISS

cell-cell adhesion (biological process, GO:0098609)
- CD34: involved in, ISS
- CDH2: involved in, ISS

cell-cell adhesion mediated by cadherin (biological process, GO:0044331)
- CDH2: involved in, ISS

cell-cell junction assembly (biological process, GO:0007043)
- CDH2: involved in, ISS
- PKP4: involved in, ISS
- FLCN: involved in, ISS

cell-cell junction organization (biological process, GO:0045216)
- TGFB3: involved in, ISS
- TGFB2: involved in, ISS
- TGFB1: involved in, ISS

cell-cell signaling (biological process, GO:0007267)
- CCL3L3: involved in, ISS

cellular response to BMP stimulus (biological process, GO:0071773)
- SOX9: involved in, ISS

cellular response to UV-A (biological process, GO:0071492)
- MME: involved in, ISS

cellular response to UV-B (biological process, GO:0071493)
- HYAL2: involved in, ISS
- MME: involved in, ISS

cellular response to cAMP (biological process, GO:0071320)
- CFTR: involved in, ISS

cellular response to cholesterol (biological process, GO:0071397)
- MLC1: involved in, ISS

cellular response to cytokine stimulus (biological process, GO:0071345)
- CXCR4: involved in, ISS
- MME: involved in, ISS
- DPYSL3: involved in, ISS

cellular response to epidermal growth factor stimulus (biological process, GO:0071364)
- SOX9: involved in, ISS

cellular response to fibroblast growth factor stimulus (biological process, GO:0044344)
- TBX1: involved in, ISS
- HYAL2: involved in, ISS

cellular response to fluid shear stress (biological process, GO:0071498)
- MTSS1 (Metastasis suppressor protein 1): involved in, ISS

cellular response to forskolin (biological process, GO:1904322)
- CFTR: involved in, ISS

cellular response to glucocorticoid stimulus (biological process, GO:0071385)
- NR3C1: involved in, ISS

cellular response to growth factor stimulus (biological process, GO:0071363)
- IBSP: acts upstream of or within, ISS

cellular response to heparin (biological process, GO:0071504)
- SOX9: involved in, ISS

cellular response to hypoxia (biological process, GO:0071456)
- VEGFA: involved in, ISS

cellular response to interferon-alpha (biological process, GO:0035457)
- OAS1: involved in, ISS

cellular response to interleukin-1 (biological process, GO:0071347)
- HYAL2: involved in, ISS

cellular response to interleukin-6 (biological process, GO:0071354)
- ST3GAL6: involved in, ISS

cellular response to luteinizing hormone stimulus (biological process, GO:0071373)
- LHCGR: involved in, ISS

cellular response to magnesium ion (biological process, GO:0071286)
- FBP1: involved in, ISS

cellular response to mechanical stimulus (biological process, GO:0071260)
- SOX9: involved in, ISS

cellular response to oxidative stress (biological process, GO:0034599)
- PPARGC1A: involved in, ISS
- SOD2: involved in, ISS

cellular response to retinoic acid (biological process, GO:0071300)
- TBX1: involved in, ISS

cellular response to starvation (biological process, GO:0009267)
- F7IQI9: involved in, ISS
- GAS2L1: involved in, ISS

cellular response to steroid hormone stimulus (biological process, GO:0071383)
- NR3C1: involved in, ISS
- A0A5F4VQM0: involved in, ISS

cellular response to transforming growth factor beta stimulus (biological process, GO:0071560)
- TGFB1: involved in, ISS
- HYAL2: involved in, ISS

cellular response to tumor necrosis factor (biological process, GO:0071356)
- CHIT1: involved in, ISS

cellular response to type II interferon (biological process, GO:0071346)
- AIF1: involved in, ISS

cellular response to vascular endothelial growth factor stimulus (biological process, GO:0035924)
- F7FA91: involved in, ISS

cellular response to xenobiotic stimulus (biological process, GO:0071466)
- PPM1F: involved in, ISS
- FBP1: involved in, ISS

central nervous system neuron differentiation (biological process, GO:0021953)
- F7I1V8: involved in, ISS

cerebral cortex development (biological process, GO:0021987)
- BTBD3: involved in, ISS

chaperone-mediated protein complex assembly (biological process, GO:0051131)
- RHBDF1: involved in, ISS

chemotaxis (biological process, GO:0006935)
- CCL3L3: involved in, ISS

chloride transmembrane transport (biological process, GO:1902476)
- CFTR: involved in, ISS

cholesterol biosynthetic process (biological process, GO:0006695)
- INSIG2: involved in, ISS

chondrocyte development (biological process, GO:0002063)
- BMPR1B (Serine/threonine-protein kinase receptor): involved in, ISS
- SULF1: involved in, ISS

chondrocyte differentiation (biological process, GO:0002062)
- SOX9: involved in, ISS
- HMGA2: involved in, ISS
- TGFB1: involved in, ISS
- SCX: involved in, ISS

chondrocyte differentiation involved in endochondral bone morphogenesis (biological process, GO:0003413)
- SOX9: involved in, ISS

chondrocyte hypertrophy (biological process, GO:0003415)
- SOX9: involved in, ISS

chondrocyte proliferation (biological process, GO:0035988)
- HMGA2: involved in, ISS

chromatin remodeling (biological process, GO:0006338)
- SOX9: involved in, ISS
- BRCC3: involved in, ISS
- MYC: involved in, ISS

chromosome organization (biological process, GO:0051276)
- MYC: involved in, ISS

cilium assembly (biological process, GO:0060271)
- AHI1: involved in, ISS

cochlea morphogenesis (biological process, GO:0090103)
- SOX9: involved in, ISS
- TBX1: involved in, ISS
- HPN: involved in, ISS

coenzyme A catabolic process (biological process, GO:0015938)
- NUDT7: involved in, ISS

collagen fibril organization (biological process, GO:0030199)
- TGFB2: involved in, ISS
- SCX: involved in, ISS

collecting duct development (biological process, GO:0072044)
- F6R2V1: involved in, ISS

coronary artery morphogenesis (biological process, GO:0060982)
- TBX1: involved in, ISS

creatinine metabolic process (biological process, GO:0046449)
- MME: involved in, ISS

cytokine-mediated signaling pathway (biological process, GO:0019221)
- KIT: involved in, ISS

cytoplasmic microtubule organization (biological process, GO:0031122)
- CRIPT: involved in, ISS

cytoskeleton organization (biological process, GO:0007010)
- CCL3L3: involved in, ISS

defense response to Gram-negative bacterium (biological process, GO:0050829)
- HMGB2: involved in, ISS

defense response to Gram-positive bacterium (biological process, GO:0050830)
- HMGB2: involved in, ISS

defense response to virus (biological process, GO:0051607)
- PLSCR1: involved in, ISS
- OAS1: involved in, ISS
- F2RL1: involved in, ISS

deltoid tuberosity development (biological process, GO:0035993)
- SCX: involved in, ISS

dendrite morphogenesis (biological process, GO:0048813)
- BTBD3: involved in, ISS

detection of hypoxia (biological process, GO:0070483)
- TGFB3: involved in, ISS

detection of mechanical stimulus involved in sensory perception of sound (biological process, GO:0050910)
- HPN: involved in, ISS
- KIT: involved in, ISS

determination of left/right symmetry (biological process, GO:0007368)
- TBX1: involved in, ISS

dichotomous subdivision of terminal units involved in lung branching (biological process, GO:0060448)
- CTSH: involved in, ISS

digestive tract development (biological process, GO:0048565)
- KIT: involved in, ISS

distal tubule development (biological process, GO:0072017)
- F6R2V1: involved in, ISS

double-strand break repair (biological process, GO:0006302)
- BRCC3: involved in, ISS
- BABAM1: involved in, ISS

ductus arteriosus closure (biological process, GO:0097070)
- F6R2V1: involved in, ISS

ear morphogenesis (biological process, GO:0042471)
- TBX1: involved in, ISS

embryo implantation (biological process, GO:0007566)
- SOD1: involved in, ISS

embryonic cranial skeleton morphogenesis (biological process, GO:0048701)
- TBX1: involved in, ISS

embryonic digestive tract development (biological process, GO:0048566)
- TGFB2: involved in, ISS

embryonic hemopoiesis (biological process, GO:0035162)
- KIT: involved in, ISS

embryonic skeletal system development (biological process, GO:0048706)
- SULF1: involved in, ISS

embryonic viscerocranium morphogenesis (biological process, GO:0048703)
- TBX1: involved in, ISS

enamel mineralization (biological process, GO:0070166)
- TBX1: involved in, ISS

endocardial cushion morphogenesis (biological process, GO:0003203)
- SOX9: involved in, ISS

endochondral bone morphogenesis (biological process, GO:0060350)
- BMPR1B: involved in, ISS
- BMPR2 (Bone morphogenetic protein receptor type-2): involved in, ISS

endochondral ossification (biological process, GO:0001958)
- SCX: involved in, ISS

endocytosis (biological process, GO:0006897)
- STEAP2: involved in, ISS

endodermal cell differentiation (biological process, GO:0035987)
- HMGA2: involved in, ISS

endoplasmic reticulum organization (biological process, GO:0007029)
- CAV2: involved in, ISS

endothelial cell activation (biological process, GO:0042118)
- TGFBR1: involved in, ISS

endothelial cell chemotaxis (biological process, GO:0035767)
- VEGFA: involved in, ISS

energy homeostasis (biological process, GO:0097009)
- PPARGC1A: involved in, ISS
- FLCN: involved in, ISS

entrainment of circadian clock (biological process, GO:0009649)
- GNAQ: involved in, ISS (occurs in pinealocyte)
- CHRM1: involved in, ISS (occurs in pinealocyte)

eosinophil chemotaxis (biological process, GO:0048245)
- CCL3L3: involved in, ISS

eosinophil degranulation (biological process, GO:0043308)
- CCL3L3: involved in, ISS

ephrin receptor signaling pathway (biological process, GO:0048013)
- F6WF88: involved in, ISS

epidermal growth factor receptor signaling pathway (biological process, GO:0007173)
- SOX9: involved in, ISS

epithelial cell differentiation (biological process, GO:0030855)
- TGFB2: acts upstream of, ISS
- TBX1: involved in, ISS

epithelial cell proliferation involved in prostatic bud elongation (biological process, GO:0060517)
- SOX9: involved in, ISS

epithelial cell proliferation involved in renal tubule morphogenesis (biological process, GO:2001013)
- MTSS1: involved in, ISS

epithelial cell proliferation involved in salivary gland morphogenesis (biological process, GO:0060664)
- A0A5F4VQM0: involved in, ISS

epithelial to mesenchymal transition (biological process, GO:0001837)
- SOX9: involved in, ISS
- TGFB2: involved in, ISS
- HMGA2: involved in, ISS
- BMP2: involved in, ISS

erythrocyte differentiation (biological process, GO:0030218)
- KIT: involved in, ISS

erythropoietin-mediated signaling pathway (biological process, GO:0038162)
- KIT: involved in, ISS

esophagus smooth muscle contraction (biological process, GO:0014846)
- SULF1: involved in, ISS

establishment of protein localization (biological process, GO:0045184)
- FLNA: involved in, ISS

estrogen biosynthetic process (biological process, GO:0006703)
- HSD17B8: involved in, ISS

estrogen metabolic process (biological process, GO:0008210)
- CYP1A2: involved in, ISS

execution phase of apoptosis (biological process, GO:0097194)
- CASP8: involved in, ISS

exocytosis (biological process, GO:0006887)
- CCL3L3: involved in, ISS

extracellular matrix assembly (biological process, GO:0085029)
- TGFB1: involved in, ISS

extracellular matrix organization (biological process, GO:0030198)
- IBSP: acts upstream of or within, ISS

extrinsic apoptotic signaling pathway (biological process, GO:0097191)
- TGFB2: involved in, ISS
- TGFB1: involved in, ISS

eye development (biological process, GO:0001654)
- TGFB2: involved in, ISS

face morphogenesis (biological process, GO:0060325)
- TGFB3: involved in, ISS
- TBX1: involved in, ISS

fat cell differentiation (biological process, GO:0045444)
- HMGA2: involved in, ISS

fatty acid biosynthetic process (biological process, GO:0006633)
- HSD17B8: involved in, ISS

forebrain cell migration (biological process, GO:0021885)
- F7IGC0: involved in, ISS

forelimb morphogenesis (biological process, GO:0035136)
- F6R2V1: involved in, ISS

fructose 6-phosphate metabolic process (biological process, GO:0006002)
- FBP1: involved in, ISS

generation of neurons (biological process, GO:0048699)
- THOC2: involved in, ISS

glial cell differentiation (biological process, GO:0010001)
- CDH2: involved in, ISS

glial cell migration (biological process, GO:0008347)
- TGFB2: involved in, ISS

glial cell-derived neurotrophic factor receptor signaling pathway (biological process, GO:0035860)
- SULF1: involved in, ISS

glomerular filtration (biological process, GO:0003094)
- CD34: involved in, ISS

glomerulus development (biological process, GO:0032835)
- PTPRO: involved in, ISS

glomerulus morphogenesis (biological process, GO:0072102)
- MTSS1: involved in, ISS

gluconeogenesis (biological process, GO:0006094)
- FBP1: involved in, ISS

glucose homeostasis (biological process, GO:0042593)
- MBD5 (Methyl-CpG-binding domain protein 5): involved in, ISS

glucose metabolic process (biological process, GO:0006006)
- F6R2V1: involved in, ISS

glutamate metabolic process (biological process, GO:0006536)
- GCLM: involved in, ISS

glutathione biosynthetic process (biological process, GO:0006750)
- GCLM: involved in, ISS

glutathione metabolic process (biological process, GO:0006749)
- SOD1: involved in, ISS

glycoprotein biosynthetic process (biological process, GO:0009101)
- DAD1: involved in, ISS
- ST3GAL6: involved in, ISS

glycosaminoglycan catabolic process (biological process, GO:0006027)
- HYAL2: involved in, ISS

glyoxylate metabolic process (biological process, GO:0046487)
- AGXT: involved in, ISS

gonad development (biological process, GO:0008406)
- NR0B1: involved in, ISS

granulocyte chemotaxis (biological process, GO:0071621)
- CCL3L3: involved in, ISS

growth plate cartilage chondrocyte growth (biological process, GO:0003430)
- SOX9: involved in, ISS

hair follicle development (biological process, GO:0001942)
- SOX9: involved in, ISS
- TGFB2: involved in, ISS

heart contraction (biological process, GO:0060047)
- SOD1: involved in, ISS

heart development (biological process, GO:0007507)
- TGFB2: involved in, ISS
- TBX1: involved in, ISS
- BMP2: involved in, ISS
- F7FA91: involved in, ISS
- TGFBR1: involved in, ISS

heart induction (biological process, GO:0003129)
- BMP2: involved in, ISS

heart morphogenesis (biological process, GO:0003007)
- TGFB2: involved in, ISS
- TBX1: involved in, ISS

heart valve development (biological process, GO:0003170)
- SOX9: involved in, ISS

heart valve formation (biological process, GO:0003188)
- SCX: involved in, ISS

heart valve morphogenesis (biological process, GO:0003179)
- SOX9: involved in, ISS
- SCX: involved in, ISS

hematopoietic progenitor cell differentiation (biological process, GO:0002244)
- TGFB1: involved in, ISS

hemopoiesis (biological process, GO:0030097)
- FLCN: involved in, ISS

heparan sulfate proteoglycan metabolic process (biological process, GO:0030201)
- SULF1: involved in, ISS

heterochromatin formation (biological process, GO:0031507)
- HMGA2: involved in, ISS

hindlimb morphogenesis (biological process, GO:0035137)
- F6R2V1: involved in, ISS

homocysteine metabolic process (biological process, GO:0050667)
- DPEP1: involved in, ISS

homophilic cell-cell adhesion (biological process, GO:0007156)
- PTPRM: involved in, ISS

host-mediated activation of viral transcription (biological process, GO:0043923)
- HPN: involved in, ISS in interaction with taxon 10407

host-mediated suppression of viral transcription (biological process, GO:0043922)
- HMGA2: involved in, ISS
- CCL3L3: involved in, ISS in interaction with taxon 11676

hyaluronan catabolic process (biological process, GO:0030214)
- TGFB1: involved in, ISS
- HYAL2: involved in, ISS

hydrogen peroxide biosynthetic process (biological process, GO:0050665)
- SOD1: involved in, ISS

immature B cell differentiation (biological process, GO:0002327)
- F7IQI9: involved in, ISS
- KIT: involved in, ISS

immune response-regulating signaling pathway (biological process, GO:0002764)
- CTSH: involved in, ISS

immunoglobulin mediated immune response (biological process, GO:0016064)
- CD19: involved in, ISS

in utero embryonic development (biological process, GO:0001701)
- FLCN: involved in, ISS

inflammatory response (biological process, GO:0006954)
- CHIT1: involved in, ISS
- AIF1: involved in, ISS
- CD40LG: involved in, ISS
- KIT: involved in, ISS
- CCL3L3: involved in, ISS

inflammatory response to antigenic stimulus (biological process, GO:0002437)
- HMGB2: involved in, ISS

inner ear development (biological process, GO:0048839)
- MSX1: involved in, ISS

inner ear morphogenesis (biological process, GO:0042472)
- TBX1: involved in, ISS

innervation (biological process, GO:0060384)
- SULF1: involved in, ISS

interleukin-10-mediated signaling pathway (biological process, GO:0140105)
- IL10: involved in, ISS

intestinal epithelial structure maintenance (biological process, GO:0060729)
- SOX9: involved in, ISS

intracellular calcium ion homeostasis (biological process, GO:0006874)
- CCL3L3: involved in, ISS

intracellular iron ion homeostasis (biological process, GO:0006879)
- MYC: involved in, ISS
- SOD1: involved in, ISS

intracellular pH elevation (biological process, GO:0051454)
- CFTR: involved in, ISS

intracellular protein localization (biological process, GO:0008104)
- AHI1: involved in, ISS
- NR0B1: involved in, ISS

intracellular signal transduction (biological process, GO:0035556)
- HMGA2: involved in, ISS
- PPM1F: involved in, ISS
- TGFBR1: involved in, ISS
- FLCN: involved in, ISS

intrinsic apoptotic signaling pathway in response to DNA damage (biological process, GO:0008630)
- FNIP2: involved in, ISS

kidney development (biological process, GO:0001822)
- F6R2V1: involved in, ISS
- SULF1: involved in, ISS
- MME: involved in, ISS

lamellipodium assembly (biological process, GO:0030032)
- KIT: involved in, ISS
- PTPRO: involved in, ISS

leukocyte proliferation (biological process, GO:0070661)
- F2RL1: involved in, ISS

limb joint morphogenesis (biological process, GO:0036022)
- SULF1: involved in, ISS

lipoxygenase pathway (biological process, GO:0019372)
- GPX1: involved in, ISS
- GPX4: involved in, ISS

locomotory behavior (biological process, GO:0007626)
- SOD1: involved in, ISS

low-density lipoprotein particle receptor catabolic process (biological process, GO:0032802)
- PCSK9: involved in, ISS

lung development (biological process, GO:0030324)
- CHIT1: involved in, ISS

lung vasculature development (biological process, GO:0060426)
- BMP2: involved in, ISS

luteinizing hormone signaling pathway (biological process, GO:0042700)
- LHCGR: involved in, ISS

lymph node development (biological process, GO:0048535)
- FADD: involved in, ISS

lymph vessel development (biological process, GO:0001945)
- TBX1: involved in, ISS

lymphocyte chemotaxis (biological process, GO:0048247)
- CCL3L3: involved in, ISS

mRNA stabilization (biological process, GO:0048255)
- VIP (Glucagon / GIP / secretin / VIP family domain-containing protein): involved in, ISS

macrophage chemotaxis (biological process, GO:0048246)
- CCL3L3: involved in, ISS

macrophage differentiation (biological process, GO:0030225)
- VEGFA: involved in, ISS

male germ-line sex determination (biological process, GO:0019100)
- SOX9: involved in, ISS

male gonad development (biological process, GO:0008584)
- NR0B1: involved in, ISS

male meiotic nuclear division (biological process, GO:0007140)
- ASZ1: involved in, ISS

mast cell degranulation (biological process, GO:0043303)
- KIT: involved in, ISS

mast cell differentiation (biological process, GO:0060374)
- KIT: involved in, ISS

mature conventional dendritic cell differentiation (biological process, GO:0097029)
- F2RL1: involved in, ISS

megakaryocyte development (biological process, GO:0035855)
- KIT: involved in, ISS

melanin biosynthetic process (biological process, GO:0042438)
- ASIP: involved in, ISS

melanocyte adhesion (biological process, GO:0097326)
- KIT: involved in, ISS

melanocyte differentiation (biological process, GO:0030318)
- KIT: involved in, ISS

melanocyte migration (biological process, GO:0097324)
- KIT: involved in, ISS

membrane hyperpolarization (biological process, GO:0060081)
- CFTR: involved in, ISS

membrane protein proteolysis (biological process, GO:0033619)
- F6ZTE4: involved in, ISS
- CTSH: involved in, ISS

mesangial cell-matrix adhesion (biological process, GO:0035759)
- CD34: involved in, ISS

mesenchymal cell apoptotic process (biological process, GO:0097152)
- TBX1: involved in, ISS

mesenchymal cell differentiation (biological process, GO:0048762)
- HMGA2: involved in, ISS
- BMP2: involved in, ISS
- TGFBR1: involved in, ISS

mesenchyme migration (biological process, GO:0090131)
- ACTA2: involved in, ISS

mesoderm development (biological process, GO:0007498)
- TBX1: involved in, ISS

mesoderm formation (biological process, GO:0001707)
- SCX: involved in, ISS

mesodermal cell differentiation (biological process, GO:0048333)
- HMGA2: involved in, ISS

mesodermal-endodermal cell signaling (biological process, GO:0003131)
- HMGA2: involved in, ISS

metanephric mesenchymal cell differentiation (biological process, GO:0072162)
- STAT1: involved in, ISS

metanephric mesenchymal cell proliferation involved in metanephros development (biological process, GO:0072136)
- STAT1: involved in, ISS

metanephric nephron tubule formation (biological process, GO:0072289)
- SOX9: involved in, ISS

metanephros development (biological process, GO:0001656)
- CTSH: involved in, ISS

microtubule bundle formation (biological process, GO:0001578)
- GAS2L2: involved in, ISS
- GAS2L1: involved in, ISS

middle ear morphogenesis (biological process, GO:0042474)
- TBX1: involved in, ISS

mitochondrial fission (biological process, GO:0000266)
- DNM1L: involved in, ISS

mitochondrion organization (biological process, GO:0007005)
- CAV2: involved in, ISS

mitotic G2 DNA damage checkpoint signaling (biological process, GO:0007095)
- BRCC3: involved in, ISS
- BABAM1: involved in, ISS

monoatomic cation transmembrane transport (biological process, GO:0098655)
- MCOLN3: involved in, IDA PMID:29019979

monocyte activation (biological process, GO:0042117)
- HYAL2: involved in, ISS

monocyte chemotaxis (biological process, GO:0002548)
- CCL3L3: involved in, ISS
- PTPRO: involved in, ISS

monocyte differentiation (biological process, GO:0030224)
- VEGFA: involved in, ISS

Organism: Callithrix jacchus
